Organism: Homo sapiens
Source: Harmonizome dataset PFOCR Pathway Figure Associations 2024
Set type: pathway
Association: protein-pathway associations extracted from figures in published literature
Measurement: association by literature curation

Genes (13):
- HLA-C (major histocompatibility complex, class I, C)
- JAK2 (Janus kinase 2)
- LAG3 (lymphocyte activating 3)
- GSK3B (glycogen synthase kinase 3 beta)
- HLA-A (major histocompatibility complex, class I, A)
- NLRC5 (NLR family CARD domain containing 5)
- B2M (beta-2-microglobulin)
- IRF1 (interferon regulatory factor 1)
- APC (APC regulator of Wnt signaling pathway)
- JAK1 (Janus kinase 1)
- HLA-B (major histocompatibility complex, class I, B)
- SMAD4 (SMAD family member 4)
- CTNNB1 (catenin beta 1)

Set: PMC10605634__F1
Tumor intrinsic factors related to immune evasion and ICI resistance (Pathway Figure Optical Character Recognition, )
Study: PMC10605634
Link: https://pfocr.wikipathways.org/figures/PMC10605634__F1.html
